Organism: Arabidopsis thaliana
Source: Gene Ontology annotations
Aspect: biological process
Evidence codes: IBA biological aspect of ancestor; IDA direct assay

Genes annotated directly (4):
- GPT1 (glucose 6-phosphate/phosphate translocator 1): involved in, IDA PMID:15722468
- GPT2 (glucose-6-phosphate/phosphate translocator 2): involved in, IDA PMID:15722468
- PPT2: involved in, IDA PMID:14617097; IBA
- CUE1 (Glucose-6-phosphate/phosphate translocator-like protein): involved in, IDA PMID:14617097; IBA

GO term: phosphoenolpyruvate transport
The directed movement of phosphoenolpyruvate into, out of or within a cell, or between cells, by means of some agent such as a transporter or pore.
Identifier: GO:0015714
Parent terms: is a monocarboxylic acid transport; is a organophosphate ester transport
Child terms with annotated genes: phosphoenolpyruvate transmembrane transport (2)
